regulation of sister chromatid cohesion
Schizosaccharomyces pombe, Gene Ontology annotations

Any process that modulates the frequency, rate or extent of sister chromatid cohesion.

Identifier: GO:0007063
Parent terms: is a regulation of cell cycle process; is a regulation of chromosome organization
Regulates: regulates sister chromatid cohesion
Child terms with annotated genes: negative regulation of sister chromatid cohesion (6); positive regulation of sister chromatid cohesion (1)
Aspect: biological process
Evidence codes: IMP mutant phenotype

Genes annotated directly (1):
- sor1 (sororin): involved in, IMP PMID:38830897

Further genes annotated to more specific terms (6):
clg1, pph3, pas1, psl1, psy2, pef1
